Organism: Sus scrofa
Source: Gene Ontology annotations
Aspect: molecular function
Evidence codes: IBA biological aspect of ancestor; IDA direct assay; IEA electronic annotation

Genes annotated directly (5):
- CD248 (CD248 molecule): enables, IBA; IEA
- CLEC14A (C-type lectin domain containing 14A): enables, IBA
- DMP1: enables, IBA; IEA
- VTN (vitronectin): enables, IBA; IEA
- ZAN (zonadhesin): enables, IDA PMID:7592795

Genes annotated directly: enables, IEA (19):
ADAMTS15, ADAMTS5, BGN, CCN1, DCN, ELN, FBLN2, ITGA2B, ITGAV, ITGB3, OLFML2A, OLFML2B, SMOC1, SPARC, SPP1, SSC5D, TGFBI, THBS1, THSD1

Further genes annotated to more specific terms (22):
- ADAM9 (ADAM metallopeptidase domain 9)
- ADAMTSL2 (ADAMTS like 2)
- ADGRG6 (adhesion G protein-coupled receptor G6)
- AGRN (agrin)
- AMBP (alpha-1-microglobulin/bikunin precursor)
- CHADL (chondroadherin like)
- CTSS (cathepsin S)
- GPC1 (glypican 1)
- ITGB1 (integrin subunit beta 1)
- LGALS1 (galectin 1)
- LRRC15 (leucine rich repeat containing 15)
- LTBP1 (latent transforming growth factor beta binding protein 1)
- LTBP2 (latent transforming growth factor beta binding protein 2)
- MFAP5 (microfibril associated protein 5)
- NTN4 (netrin 4)
- PLEKHA2 (pleckstrin homology domain containing A2)
- PXDN (peroxidasin)
- RPSA (ribosomal protein SA)
- SHH (sonic hedgehog signaling molecule)
- SLIT2 (slit guidance ligand 2)
- TNXB (tenascin XB)
- VWA1 (von Willebrand factor A domain containing 1)

GO term: extracellular matrix binding
Binding to a component of the extracellular matrix.
Identifier: GO:0050840
Synonyms: extracellular matrix constituent binding
Parent terms: is a binding
Child terms with annotated genes: laminin binding (16); microfibril binding (5); collagen fibril binding (3)
